# Autosomal Recessive Nonsyndromic Deafness 18

Organism: Homo sapiens
Source: Rat Genome Database disease ontology annotations
Evidence codes: IAGP association of genotype and phenotype

Genes annotated directly (2):
- USH1G (USH1 protein network component sans): IAGP from ClinVar PMID:25741868
- USH1C (USH1 protein network component harmonin): IAGP from ClinVar PMID:10973247; IAGP from ClinVar PMID:24033266; IAGP from ClinVar PMID:25741868

Further genes annotated to more specific terms (1):
- OTOG (otogelin)

Identifier: DOID:9005581
Synonyms: Deafness, Autosomal Recessive 18; DFNB18
Parent terms: is a autosomal recessive nonsyndromic deafness
Child terms with annotated genes: autosomal recessive nonsyndromic deafness 18A (2); autosomal recessive nonsyndromic deafness 18B (1)
